Disease: proteasome-associated autoinflammatory syndrome 1
Species: Homo sapiens
Database: Alliance of Genome Resources disease annotations
Description: A proteasome-associated autoinflammatory syndrome that is characterized by early childhood onset of annular erythematous plaques on the face and extremities with subsequent development of partial lipodystrophy and laboratory evidence of immune dysregulation and that has material basis in homozygous or compound heterozygous mutation in the PSMB8 gene on chromosome 6p21. Digenic forms of PRAAS1 can be caused by heterozygous mutation in the PSMB8 gene and heterozygous mutation in either the PSMA3 gene on chromosome 14q23 or in the PSMB4 on chromosome 1q21.
Identifier: DOID:0050553
Synonyms: ALDD; autoinflammation, lipodystrophy, and dermatosis syndrome; CANDLE; chronic atypical neutrophilic dermatosis with lipodystrophy and elevated temperature syndrome; JMP syndrome; joint contractures, muscular atrophy, microcytic anemia, and panniculitis-induced lipodystrophy
Parent terms: is a autosomal recessive disease; is a proteasome-associated autoinflammatory syndrome; is a digenic disease
Evidence codes: IAGP association of genotype and phenotype; IEA electronic annotation

Associated genes (3):
- PSMB11 (proteasome subunit beta 11): implicated via orthology, IEA based on PRE2 (Sce)
- PSMB5 (proteasome 20S subunit beta 5): implicated via orthology, IEA based on PRE2 (Sce)
- PSMB8 (proteasome 20S subunit beta 8): implicated via orthology, IEA based on PRE2 (Sce) | implicated, IAGP
